Transcription factor: FANCL (FA complementation group L)
Species: Homo sapiens
Database: TFLink, small- and large-scale evidence

Targets (2279):
AAMP, AANAT, ABCA3, ABCA5, ABCC4, ABCF2, ABCF3, ABHD12, ABHD15, ABHD17B, ABI1, ABI2, ABL2, ABLIM2, ABTB2, ACAD10, ACADS, ACAT1, ACER3, ACO2, ACOT13, ACOX1, ACP2, ACSL4, ACTN4,
ACTR10, ACTR1A, ACTR1B, ACTR2, ACVR1C, ACVR2A, ADAM17, ADAM23, ADAMTS15, ADAMTS2, ADAMTS7, ADAT1, ADAT2, ADCK1, ADCK2, ADCY9, ADD1, ADGRE3, ADISSP, ADO, ADORA2A, ADPRS, ADRA2B, ADRB1, AFF1,
AFG2B, AGA, AGFG1, AGPAT2, AGTPBP1, AHI1, AHSA2P, AIDA, AIFM1, AJUBA, AK4, AK7, AK9, AKAP5, AKAP7, AKAP8, AKAP9, AKIP1, AKR7A2, ALAD, ALDH18A1, ALDH5A1, ALG1, ALG5, ALG8,
ALKBH4, ALOXE3, ALYREF, AMFR, AMIGO1, ANAPC2, ANAPC5, ANAPC7, ANKH, ANKHD1, ANKHD1-EIF4EBP3, ANKLE2, ANKRD11, ANKRD13B, ANKRD13C-DT, ANKRD16, ANKRD17, ANKRD28, ANKRD29, ANKRD31, ANKRD40, ANKRD50, ANKRD52, ANKS1B, ANKZF1,
ANXA5, ANXA7, AP1S1, AP3B1, AP3D1, AP4B1, AP4E1, AP5S1, AP5Z1, APBA3, APBB1IP, APEH, APLF, APRT, APTX, ARAP1, ARF1, ARFGAP1, ARFGAP2, ARFGEF1, ARFGEF2, ARHGAP32, ARHGAP4, ARHGEF1, ARHGEF11,
ARHGEF12, ARHGEF18, ARID4B, ARIH2, ARK2N, ARL2, ARL2-SNX15, ARL3, ARL4A, ARMC2, ARMC6, ARMC9, ARPC1A, ARPC2, ARPC4-TTLL3, ARRDC4, ARSA, ARV1, ARVCF, ASB13, ASB6, ASCC2, ASCC3, ASL, ASPHD1,
ATAD2, ATAD2B, ATAD3A, ATG12, ATG16L2, ATG5, ATMIN, ATP11A, ATP11B, ATP13A2, ATP5F1A, ATP5F1D, ATP5PD, ATP6AP1L, ATP6V0D1, ATP6V0E1, ATP6V1D, ATP6V1E2, ATP8A1, ATPAF2, ATR, ATRIP, ATXN1L, ATXN7, AUH,
AUNIP, AVEN, AVPI1, AXIN1, AZI2, B3GALT6, B3GAT1, B4GALT5, B4GALT7, BACH2, BAD, BAG5, BAIAP2, BAIAP2L1, BAX, BBIP1, BBOF1, BCAR3, BCCIP, BCKDHA, BCL2, BEND7, BET1L, BHLHA9, BICC1,
BICD1, BICD2, BICDL1, BIRC2, BIRC5, BLM, BLOC1S2, BLOC1S4, BLOC1S5, BLOC1S5-TXNDC5, BLTP2, BLTP3A, BLTP3B, BMF, BMP2K, BMP8A, BMP8B, BMPR1A, BMPR2, BMS1, BOLA3, BOP1, BORCS8, BPTF, BRAP,
BRD10, BRD3OS, BRD7, BRD9, BRI3BP, BRK1, BSN, BSPRY, BTAF1, BTG2, C11orf68, C11orf91, C15orf40, C15orf61, C17orf75, C19orf38, C19orf44, C19orf47, C1orf159, C1orf50, C1orf53, C1QL1, C21orf58, C2orf15, C2orf81,
C2orf92, C4orf33, C8G, C8orf58, C9orf40, C9orf85, CA11, CAAP1, CAB39, CACFD1, CACHD1, CACNA1G, CACNB2, CADM4, CAGE1, CALB2, CALM1, CALM2, CALM3, CALR3, CALU, CAMK1D, CAMK2N1, CAMKMT, CAMSAP1,
CAMSAP3, CAPN7, CAPZB, CARMIL2, CATSPERD, CBFA2T2, CBL, CBX3, CBX7, CC2D1A, CC2D1B, CCAR2, CCDC124, CCDC134, CCDC148, CCDC171, CCDC30, CCDC38, CCDC40, CCDC59, CCDC66, CCDC82, CCDC83, CCDC85A, CCDC92,
CCDC93, CCL27, CCNE1, CCNF, CCNK, CCPG1, CCSER2, CCT5, CCT6B, CCT7, CD274, CD320, CD72, CDAN1, CDC25B, CDC25C, CDC26, CDC34, CDC42BPA, CDC45, CDC73, CDCA5, CDCA7, CDH24, CDH4,
CDK17, CDK20, CDK5, CDK5RAP1, CDK9, CDKL3, CDKN2C, CDV3, CELF5, CELSR2, CENPB, CENPBD1P, CENPN, CENPO, CENPU, CENPV, CEP126, CEP170B, CEP19, CEP250, CEP55, CEP57, CEP83, CEP85, CEP95,
CERK, CFAP184, CFAP276, CFAP298-TCP10L, CFAP410, CFAP43, CFAP52, CFAP68, CFAP96, CFDP1, CFL2, CHAF1A, CHAMP1, CHCHD6, CHEK2, CHERP, CHGB, CHIC2, CHLSN, CHMP1B, CHMP2B, CHMP4B, CHMP5, CHN1, CHST12,
CHST14, CHTF8, CHTOP, CHURC1-FNTB, CIAO1, CIAO2B, CIB2, CINP, CIPC, CISD1, CISD2, CISH, CKAP5, CKS2, CLCC1, CLCN6, CLDN14, CLIP2, CLPX, CLTB, CLTC, CMIP, CMTM4, CMTR1, CNBP,
CNIH1, CNNM2, CNNM3, CNOT12, CNOT6, CNP, CNPPD1, CNPY4, CNST, CNTD1, CNTN4, COA1, COA3, COA5, COA8, COCH, COG3, COG4, COMMD1, COMMD10, COPB2, COPRS, COPS6, COQ4, COQ9,
COX15, COX19, COX20, COX6A1, COX8A, CPAP, CPD, CPLANE1, CPLANE2, CPLX3, CPSF2, CPSF3, CRACD, CREB3, CREG2, CRELD1, CRELD2, CRKL, CRTC1, CRTC3, CRY1, CRYBG3, CSGALNACT2, CSK, CSNK1G2,
CSNK2A2, CSTPP1, CT62, CTHRC1, CTIF, CTSC, CTTN, CTXN2, CUEDC1, CWC15, CYB5R4, CYFIP2, CYP39A1, CYP4V2, CYREN, CYTH1, CYTH3, CZIB, DAB1, DAGLA, DAO, DAZAP1, DCAF1, DCAF5, DCAF7,
DCBLD2, DCP1A, DCTN3, DCTN5, DDHD1, DDX19B, DDX31, DDX42, DDX46, DDX50, DDX51, DDX54, DDX55, DEDD, DENND1A, DENND2B, DENND5A, DENND6A, DENR, DEPDC1B, DEPDC4, DERL2, DERPC, DET1, DGCR6L,
DGCR8, DGKD, DGLUCY, DHDH, DHTKD1, DHX40, DIDO1, DIMT1, DIP2A, DIP2C, DIPK1B, DLEU1, DLGAP5, DMAP1, DMWD, DMXL2, DNAAF10, DNAAF9, DNAJA1, DNAJB1, DNAJB2, DNAJC11, DNAJC30, DNAJC5, DNASE1,
DNER, DNLZ, DNM1, DNM1L, DNM3, DNMBP, DOCK10, DOCK3, DOCK4, DOCK5, DOCK7, DOLK, DPP8, DR1, DRAP1, DRC10, DRC4, DRG1, DRG2, DSCC1, DSN1, DSTYK, DTNB, DTNBP1, DTWD1,
DTYMK, DUS1L, DUSP18, DVL3, DYNC1LI1, DYNC1LI2, DYNC2H1, DYNC2I1, DYNC2I2, DYNLL2, DYNLRB1, DYNLT2B, DZANK1, E2F7, E4F1, ECHDC2, EDEM1, EEF1A2, EEF1AKMT2, EEFSEC, EFCAB11, EFCAB14, EFHB, EFNB2, EFR3B,
EFTUD2, EGLN2, EHMT1, EID2B, EIF1AD, EIF2AK4, EIF2B1, EIF2D, EIF3A, EIF3K, EIF4E1B, EIF4EBP2, EIF4ENIF1, EIF4H, EIPR1, ELAVL3, ELF2, ELK4, ELMOD2, ELOA, ELOF1, ELOVL1, ELOVL2, ELP2, ELP6,
EMC10, EMC7, EMC8, ENAH, ENGASE, ENOPH1, ENPP1, ENPP3, ENTPD5, ENTPD6, ENTR1, EP400, EP400P1, EPB41L2, EPB41L5, EPG5, EPHA3, EPHA5, EPS15, EPS15L1, ERAL1, ERBIN, ERF, ERGIC3, ERI3,
ERRFI1, ERVK3-1, ESPL1, ETV3, ETV6, EVI5L, EXD1, EXO5, EXOC2, EXOC8, EXOSC1, EXOSC10, EXOSC9, EXT1, EYA3, EZH1, EZH2, F3, FAF1, FAHD1, FAM110C, FAM117B, FAM120A, FAM124A, FAM131B,
FAM133B, FAM13A, FAM168B, FAM171A1, FAM171A2, FAM171B, FAM187A, FAM193B, FAM199X, FAM216A, FAM219A, FAM220A, FAM222A, FAM222B, FAM227B, FAM3A, FAM53A, FAM53B, FAM53C, FAM78A, FAM78B, FAM81A, FAM91A1, FANCC, FANCI,
FANCL, FASTKD5, FBH1, FBL, FBRS, FBXL12, FBXL14, FBXL5, FBXO15, FBXO3, FBXO31, FBXO32, FBXO36, FBXO41, FBXO43, FBXO48, FBXW5, FBXW7, FCHO1, FCHSD2, FGD4, FGF11, FGFR1OP2, FGFR3, FGFR4,
FHIP2A, FHIP2B, FIMP1, FIP1L1, FITM2, FKBP14, FKBP2, FLII, FLOT2, FLT1, FLT3, FLVCR1, FLYWCH1, FMC1, FMO5, FNIP2, FOXJ1, FOXJ2, FOXK1, FOXK2, FOXM1, FOXN3, FOXRED1, FRA10AC1, FRAT2,
FRMD3, FRY, FUZ, FXR2, FYCO1, FYTTD1, FZD3, FZD5, FZD7, G2E3, GAA, GADD45B, GAK, GALNT10, GALNT11, GALT, GAPVD1, GAREM1, GAS7, GATAD2A, GATM, GCA, GCLM, GCN1, GDAP2,
GDF11, GDF5, GDPGP1, GEMIN7, GET1, GET4, GFER, GFM2, GFPT1, GFPT2, GGCT, GGCX, GGT7, GHITM, GIGYF2, GINS1, GIPC1, GIPC3, GLI3, GLRX3, GLT8D2, GLTP, GMEB2, GMPPA, GNA11,
GNA12, GNA15, GNAI2, GNB1L, GNPDA1, GNPTAB, GOPC, GPAA1, GPATCH3, GPATCH8, GPBP1, GPC1, GPC2, GPLD1, GPR137C, GPR160, GPS2, GPT2, GRB2, GRHL1, GRID1, GRIK4, GRINA, GRK3, GRK5,
GSK3A, GSTCD, GSTZ1, GTF2A2, GTF2H3, GTF3A, GTF3C2, GTF3C3, GTF3C6, GTSE1, GUSB, GVQW3, GXYLT1, GXYLT2, GZF1, H1-4, H1-5, H2AZ2, H2BC4, H2BC5, H6PD, HACL1, HADH, HAPSTR1, HASPIN,
HAUS3, HAUS5, HDHD3, HEATR5A, HECTD3, HEMK2, HERC3, HESX1, HEXB, HEY1, HGSNAT, HILPDA, HIPK2, HIRA, HJV, HLF, HMGB1, HNRNPF, HOMER1, HOMER3, HP1BP3, HPRT1, HPS3, HPS4, HRH3,
HS1BP3, HSD17B4, HSDL2, HSF1, HSF2BP, HSPA4L, HSPA9, HSPG2, HTR7, HUS1, HYOU1, IBA57, ICAM1, ICMT, ID2, IDE, IDH1, IDH3A, IDI1, IFT122, IFT20, IFT80, IFT81, IGF2R, IL17RA,
IL1RAP, IL5, ILDR2, ILKAP, INAFM2, INCA1, INCENP, INF2, ING5, INO80, INPP5E, INPP5F, INPP5K, INSR, INTS1, INTS15, IPMK, IPO11, IPO8, IPO9, IRF2BP2, IRS1, IRX5, ISM1, ISM2,
IST1, ISY1, ITCH, ITGA9, ITGAV, ITPR2, ITPRIPL1, JAG2, JAGN1, JAK3, JARID2, JKAMP, JMJD1C, JMJD4, JMJD6, JPH1, JRKL, JUND, KAT14, KAT2B, KAT6A, KATNAL2, KCMF1, KCNH1, KCNIP4,
KCNJ10, KCNJ4, KCTD17, KCTD19, KCTD5, KCTD6, KDM1A, KDM3B, KDM4D, KHK, KIAA0513, KIAA0930, KIAA1143, KIAA1328, KIAA1549, KIAA1671, KIAA1958, KIAA2013, KICS2, KIF16B, KIF18B, KIF1B, KIF1C, KIF22, KIF27,
KIF2C, KLC2, KLF10, KLF2, KLHDC4, KLHL18, KLHL2, KLHL22, KLHL27, KLHL32, KLHL36, KLHL42, KLHL5, KLHL7, KLLN, KLRG1, KMT2A, KMT2B, KMT2D, KMT5B, KRAS, KREMEN1, KRT10-AS1, KSR1, KSR2,
L3HYPDH, LACTB, LAMP1, LAMTOR3, LAP3, LARP4B, LASP1, LCA5L, LCOR, LDLRAD4, LDLRAP1, LEMD1, LEMD2, LEMD3, LGALS3BP, LHPP, LIAT1, LIG4, LIN52, LIPA, LITAFD, LMF2, LMNB2, LMTK2, LNPEP,
LNX2, LOC112694756, LPCAT3, LPCAT4, LPIN2, LPIN3, LRBA, LRFN2, LRFN4, LRP2BP, LRP5, LRRC23, LRRC27, LRRC36, LRRC46, LRRC58, LRRC7, LRRC75A, LRRC8C, LRRC8E, LRWD1, LSM11, LSM14B, LSM3, LSM5,
LSM7, LSS, LTBP2, LTV1, LUC7L2, LUC7L3, LYPLA1, LYSMD2, LYSMD4, LZIC, LZTS3, MACROD1, MADCAM1, MAEL, MAF1, MAGEF1, MAN1A2, MAN1C1, MAP1LC3B, MAP2, MAP2K1, MAP2K2, MAP2K5, MAP2K7, MAP3K1,
MAP3K10, MAP3K12, MAP3K4, MAP4, MAP4K1, MAPDA, MAPK1, MAPK9, MAPKAP1, MAPKBP1, MARCHF6, MARCHF7, MARK3, MARK4, MATR3, MAZ, MBD1, MBD3, MBD3L1, MBOAT1, MBOAT2, MC5R, MCCC1, MCM10, MCM4,
MCM6, MCM9, MCOLN1, MCRIP1, MCUR1, MDH1, MDH2, MDM2, ME2, MEAF6, MED12L, MED15, MED23, MED24, MED25, MED31, MED4, MEF2B, MEGF10, MEIG1, MELK, MELTF, MERTK, METAP1, METTL18,
METTL23, METTL5, MEX3B, MEX3D, MFHAS1, MGAT4A, MGAT5B, MGMT, MIB1, MICAL3, MICOS13, MICU2, MIF4GD, MIGA2, MIMS2, MINDY2, MINK1, MIOS, MIS18A, MKI67, MKRN2, MLEC, MLLT1, MLNR, MLYCD,
MMS19, MNS1, MNX1, MOB1B, MOB3A, MOK, MORC2, MORC3, MORN1, MPI, MPND, MPP3, MPST, MRGBP, MRM2, MRPL10, MRPL11, MRPL18, MRPL20, MRPL3, MRPL39, MRPL4, MRPL40, MRPL44, MRPL51,
MRPL54, MRPL57, MRPL58, MRPS15, MRPS31, MRPS35, MRS2, MSH3, MTA3, MTCL1, MTDH, MTERF3, MTERF4, MTF2, MTG2, MTHFS, MTMR14, MTRES1, MTREX, MVB12B, MYB, MYBL2, MYCBPAP, MYCL, MYD88,
MYH10, MYL11, MYLIP, MYLK, MYO18A, MYO1D, MYO5A, MYRF, MZT2A, MZT2B, N4BP2, NAA10, NAA16, NACAD, NAIF1, NANOS1, NAPG, NAT9, NAXE, NBPF1, NCAM2, NCBP1, NCBP3, NCEH1, NCOA1,
NCOR2, NDFIP2, NDST2, NDUFA10, NDUFAB1, NDUFB6, NDUFC2-KCTD14, NDUFS6, NDUFV2, NEDD4, NEGR1, NEIL3, NEK2, NELFB, NELFCD, NELL1, NEMP1, NEURL2, NF1, NF2, NFKB2, NFKBIA, NFRKB, NFX1, NFXL1,
NFYB, NGFR, NHLRC3, NHSL3, NIN, NINJ1, NINL, NIP7, NIT1, NKAIN4, NKD1, NME1, NME2, NME6, NMNAT1, NMT1, NOC2L, NOC4L, NOL10, NOL11, NOLC1, NOM1, NOP53, NOP56, NOS1AP,
NPAT, NPHP1, NPPC, NRDE2, NSA2, NSD2, NSL1, NSMCE1, NSMCE4A, NSUN3, NSUN6, NT5C2, NT5C3B, NT5DC3, NT5M, NTAQ1, NTNG2, NUB1, NUDT1, NUDT17, NUDT18, NUDT3, NUDT4, NUDT4B, NUP188,
NUP214, NUP37, NUP42, NUP43, NUP58, NXT1, NYAP1, OGDH, OGFOD3, OIP5, OLA1, OLFM2, OMA1, OPRL1, ORAI1, ORMDL1, OSBPL8, OSER1, OST4, OSTC, OTUD1, OTUD4, OTULIN, PAAT, PABIR1,
PABPC4, PACS1, PACSIN2, PACSIN3, PADI2, PALB2, PAQR3, PAQR9, PARD6B, PARM1, PARP1, PARP2, PARP4, PARP9, PARPBP, PAX9, PAXIP1, PAXX, PBX3, PCBD2, PCBP1, PCBP2, PCBP3, PCBP4, PCCB,
PCGF5, PCID2, PCIF1, PCLAF, PCNX1, PCNX2, PCNX4, PDCD2L, PDCD5, PDCD6, PDE12, PDIA3, PDIA4, PDPK1, PDRG1, PDS5A, PDSS1, PDXP, PDZD2, PEDS1, PEDS1-UBE2V1, PELP1, PEMT, PER3, PEX1,
PEX3, PFDN2, PGAM1, PGAM5, PGBD4, PGLS, PGM2, PGP, PGPEP1, PHC2, PHF20L1, PHF21A, PHF5A, PHIP, PHLDA3, PIAS1, PIAS3, PIAS4, PIBF1, PIERCE2, PIGG, PIGH, PIGK, PIK3AP1, PIK3CB,
PIK3R1, PIK3R5, PIM1, PIMREG, PINLYP, PINX1, PIP4K2A, PIP5K1B, PITHD1, PITPNA, PITPNM2, PJVK, PKN2, PLCL1, PLD2, PLD3, PLEC, PLEKHA5, PLEKHG1, PLEKHM2, PLEKHM3, PLEKHO2, PLK4, PLXDC2, PMEL,
PMPCA, PNMA8A, PNPLA7, POFUT1, POFUT4, POGLUT2, POLA1, POLA2, POLB, POLD3, POLE, POLH, POLK, POLN, POLR1D, POLR2D, POLR3A, POLR3E, POLR3K, POMK, POMT1, POU3F1, POU6F1, PPARA, PPAT,
PPCS, PPHLN1, PPID, PPIH, PPM1F, PPM1M, PPP1CB, PPP1CC, PPP1R15A, PPP1R3B, PPP2R2A, PPP2R5A, PPP2R5E, PPP3CC, PPP4C, PPP4R3A, PPP5D1P, PPP6C, PPP6R1, PPP6R2, PRADC1, PRDM4, PRDX6, PREB, PREP,
PREPL, PREX1, PREX2, PRICKLE4, PRIM1, PRKAA1, PRKACB, PRKAR2A, PRKAR2B, PRKCE, PRKCQ, PRKCSH, PRKD3, PRKDC, PRMT3, PRMT6, PROKR1, PROSER1, PRPF18, PRRT3, PRSS27, PRTFDC1, PRXL2C, PSAP, PSAT1,
PSCA, PSIP1, PSMA2, PSMD3, PSMD5, PSME4, PSMG2, PSPH, PSTK, PTAR1, PTBP3, PTGES2, PTK6, PTK7, PTPDC1, PTPN23, PTPN3, PTPRD, PTPRE, PTPRN2, PTPRS, PTPRU, PTRHD1, PUM1, PURA,
PURB, PWWP3A, PXDC1, PXK, PXMP2, PXN, PXT1, QDPR, QSER1, QSOX1, QTMAN, R3HDM4, RAB11FIP1, RAB12, RAB18, RAB1A, RAB22A, RAB32, RAB3GAP2, RAB4B, RAB5IF, RAB7A, RAB8A, RABEP1, RABGAP1L,
RAD23A, RAD52, RAD54L, RADIL, RAF1, RAG1, RALGAPA2, RALGDS, RANBP10, RANBP2, RANBP3, RANBP9, RAP2B, RAPGEF1, RAPH1, RASD1, RASD2, RASGEF1C, RASL10B, RASL11B, RAVER2, RBBP4, RBFA, RBIS, RBL1,
RBM11, RBM15B, RBM17, RBM27, RBM4, RBM48, RBM6, RBMS1, RBMX2, RBSN, RC3H1, RCAN1, RCL1, RCOR1, RDX, REEP2, REEP4, REEP6, RELB, RELT, RER1, RERE, RETREG1, REV1, REV3L,
REXO4, RFC1, RFFL, RFLNA, RFX2, RFX7, RFXANK, RGS10, RGS16, RGS2, RGS5, RHBDD3, RHBDF1, RHCE, RHOT1, RHOT2, RHPN1, RHPN2, RIC8A, RICTOR, RIF1, RIOK2, RLF, RMC1, RMND1,
RMND5B, RNASE11, RNF103, RNF114, RNF126, RNF141, RNF144A, RNF157, RNF167, RNF170, RNF185, RNF187, RNF19B, RNF24, RNF34, RNF38, RNF7, RNFT2, RNGTT, RNMT, RNPS1, RP9, RPAP3, RPL13, RPL26,
RPL28, RPL32, RPL5, RPL6, RPL7L1, RPN1, RPRD1A, RPRML, RPS16, RPS20, RPS3, RPS6KA1, RPS6KB1, RRM1, RRM2B, RRP12, RRP1B, RRP36, RSAD1, RSAD2, RSBN1L, RSL1D1, RTKN2, RTL10, RUBCN,
RUFY1, RUSC2, RWDD1, RWDD3, RWDD4, RYBP, RYK, SAFB, SAMD4B, SAMM50, SANBR, SAP18, SAV1, SAXO1, SAYSD1, SBK1, SBNO1, SCAF4, SCAF8, SCAMP1, SCAMP2, SCAPER, SCNN1G, SCPEP1, SCYL1,
SDC1, SDF4, SDHAF2, SDK1, SDK2, SEC16A, SEC22C, SEC24A, SEC24B, SEC61B, SEC62, SELENOS, SEMA3F, SEMA7A, SENP3, SENP3-EIF4A1, SEPTIN7, SERGEF, SERINC3, SERP1, SERPINE2, SERTAD1, SETD5, SETX, SEZ6L2,
SF3A2, SF3B6, SFRP5, SFT2D1, SFT2D2, SFT2D3, SFXN2, SGO2, SGPL1, SGPP1, SGSM1, SGSM2, SH2D7, SH3BGR, SH3GL1, SH3GL2, SH3GLB2, SH3RF3, SIKE1, SIPA1, SIRT2, SIRT5, SKA3, SKIDA1, SKIL,
SLAIN2, SLBP, SLC10A7, SLC12A1, SLC12A2, SLC16A10, SLC16A6, SLC17A7, SLC22A31, SLC22A5, SLC24A1, SLC25A12, SLC25A15, SLC25A16, SLC25A4, SLC25A40, SLC27A4, SLC27A5, SLC2A4, SLC33A1, SLC35A4, SLC35D1, SLC35D4, SLC35E1, SLC35F5,
SLC35G1, SLC38A12, SLC38A6, SLC39A11, SLC39A6, SLC3A2, SLC44A1, SLC4A7, SLC5A3, SLC66A1, SLC66A2, SLC67A2, SLC7A1, SLC7A6, SLC7A7, SLC9A8, SLC9D1, SLF2, SLFN11, SLIT2, SLK, SLTM, SLX4, SLX9, SMARCA4,
SMC3, SMG6, SMIM13, SMIM15, SMIM8, SMKR1, SMO, SMPD2, SMS, SMURF2, SNAP29, SNAPC3, SNAPIN, SNCB, SNRNP200, SNRNP70, SNRPB2, SNRPD1, SNTG2, SNX18, SNX19, SNX25, SNX3, SNX30, SNX33,
SNX5, SNX8, SOCS4, SORT1, SOS2, SOX12, SOX7, SPAG4, SPAG9, SPATA2, SPATA20, SPATA33, SPECC1, SPECC1L, SPEN, SPG7, SPIN1, SPINDOC, SPIRE1, SPMIP4, SPOUT1, SPPL2A, SPPL2B, SPRED1, SPRING,
SPRY2, SPRYD4, SPSB2, SPSB4, SRGAP3, SRM, SRPRA, SRRD, SRRM3, SRRT, SRSF1, SS18L2, SSH1, SSNA1, SSU72, SSX2IP, ST20, ST3GAL4, STAG1, STAG3, STAP2, STARD4, STARD7, STARD9, STAU1,
STK16, STK32C, STK36, STMP1, STON2, STRBP, STRIP2, STRN, STT3B, STX12, STX16, STX16-NPEPL1, STX17, STX1A, STXBP3, STXBP5, STYX, SUCLA2, SUFU, SUGP1, SUPT20H, SUPT5H, SUPV3L1, SURF6, SUV39H2,
SYCE2, SYNGR1, SYNGR2, SYP, SYPL1, SYT3, SYT7, SYTL2, TAB1, TACO1, TADA3, TAF1B, TAF1D, TAF3, TAF4, TAFAZZIN, TALDO1, TAMALIN, TANGO2, TAS1R1, TATDN3, TBC1D10A, TBC1D10B, TBC1D13, TBC1D2,
TBC1D20, TBC1D2B, TBC1D5, TBC1D7, TBC1D8, TBC1D9, TBC1D9B, TBCD, TBCE, TBCEL, TBL3, TBP, TCF12, TCF25, TCF3, TCF7, TCF7L1, TCTA, TDP2, TDRD7, TECPR2, TELO2, TEN1, TEP1, TESK1,
TET3, TEX10, TEX2, TEX261, TEX38, TEX9, TF, TFB2M, TFDP1, TFIP11, TGDS, THBS1, THEMIS2, THOC7, TICAM1, TIGD1, TIGD6, TIMM17A, TIMM21, TIMP2, TIPE1, TLCD3B, TLCD4-RWDD3, TLR5, TM2D3,
TMBIM6, TMCO1, TMCO4, TMEFF1, TMEM120B, TMEM127, TMEM128, TMEM131, TMEM131L, TMEM132A, TMEM138, TMEM141, TMEM145, TMEM14A, TMEM14C, TMEM170B, TMEM175, TMEM182, TMEM184B, TMEM198, TMEM222, TMEM230, TMEM232, TMEM242, TMEM248,
TMEM25, TMEM250, TMEM263, TMEM271, TMEM272, TMEM38B, TMEM39A, TMEM41A, TMEM41B, TMEM52, TMEM54, TMEM68, TMEM79, TMX2, TNFAIP3, TNFRSF21, TNIP2, TNNC1, TNRC6C, TNS2, TOLLIP, TOMM22, TOP3B, TP53BP2, TPM2,
TPPP, TPRG1L, TRABD, TRABD2B, TRAF4, TRAK1, TRAM1, TRAM2, TRAP1, TRAPPC10, TRAPPC11, TRAPPC12, TRAPPC5, TRERF1, TRIM33, TRIM37, TRIM44, TRIM46, TRIM71, TRIO, TRIP13, TRIP4, TRIT1, TRMT1, TRMT2A,
TRMT61A, TRMT61B, TRNAU1AP, TRPC4AP, TSC22D1, TSEN2, TSGA10, TSLIG1, TSLIG3B, TSLIG3C, TSPAN10, TSPAN14, TSPAN15, TSPAN2, TSR2, TTC14, TTC16, TTC29, TTC4, TTL, TTLL12, TTLL6, TUBA1B, TUBA4A, TUBB2A,
TUBD1, TUBG1, TUBG2, TUBGCP3, TUBGCP6, TULP3, TULP4, TUNAR, TUT7, TWF2, TWNK, TWSG1, TXNDC11, TXNDC16, TXNDC5, TXNIP, TXNL4A, U2SURP, UAP1, UBA52, UBAC1, UBE2D3, UBE2E2, UBE2F-SCLY, UBE2G1,
UBE2G2, UBE2J2, UBE2L5, UBE2Q2, UBE2V2, UBIAD1, UBL5, UBL7, UBR1, UBR4, UBTD1, UBTD2, UBXN2A, UFSP2, UIMC1, UMPS, UNC13B, UNC50, UNC5A, UNC5B, UPF1, UQCC4, UQCC5, UQCC6, UQCR11,
URB1, URGCP, UROD, USF3, USHBP1, USP10, USP12, USP18, USP24, USP25, USP28, USP3, USP31, USP34, USP35, USP42, USP6NL, USPL1, UST, UTP18, UXS1, VAMP5, VAMP8, VANGL1, VANGL2,
VAV1, VAV3, VEZF1, VIRMA, VKORC1L1, VLDLR, VMA12, VPS13C, VPS13D, VPS26B, VPS28, VPS29, VPS36, VPS37C, VPS37D, VPS4A, VPS4B, VPS54, VRK3, VRTN, VTI1B, VWA8, WAPL, WASF1, WASF2,
WASF3, WASHC5, WBP1, WDHD1, WDR17, WDR18, WDR20, WDR3, WDR37, WDR53, WDR54, WDR62, WDR73, WDTC1, WEE1, WIPI2, WIZ, WSB1, XPA, XPO4, XPO5, XPO6, XPO7, XPOT, XRCC2,
XRCC6, XTBD1, XYLT2, YAE1, YAF2, YAP1, YBX2, YEATS2, YES1, YIF1A, YIPF2, YLPM1, YPEL1, YTHDF1, YTHDF3, YWHAH, ZBED11, ZBTB24, ZBTB26, ZBTB33, ZBTB34, ZBTB39, ZBTB41, ZBTB48, ZC3H11D,
ZC3H14, ZC3H18, ZC3H7A, ZC3HAV1L, ZCCHC14, ZCCHC4, ZCRB1, ZCWPW2, ZDHHC21, ZDHHC23, ZDHHC6, ZFAND5, ZFP30, ZFP82, ZFPL1, ZFYVE9, ZKSCAN2, ZMPSTE24, ZMYND19, ZNF12, ZNF177, ZNF18, ZNF213, ZNF236, ZNF25,
ZNF26, ZNF277, ZNF287, ZNF319, ZNF329, ZNF337, ZNF354A, ZNF354C, ZNF398, ZNF410, ZNF425, ZNF445, ZNF449, ZNF473, ZNF488, ZNF517, ZNF518B, ZNF527, ZNF548, ZNF554, ZNF555, ZNF558, ZNF570, ZNF579, ZNF580,
ZNF581, ZNF589, ZNF592, ZNF594, ZNF609, ZNF627, ZNF639, ZNF669, ZNF7, ZNF70, ZNF706, ZNF721, ZNF74, ZNF75D, ZNF781, ZNF783, ZNF805, ZNF821, ZNF852, ZNF860, ZNRF1, ZNRF3, ZRANB3, ZSWIM3, ZSWIM4,
ZXDC, ZYG11B, ZZEF1, ZZZ3
